Organism: Homo sapiens
Source: Enrichr library Rare Diseases GeneRIF Gene Lists
Set type: genes associated with a disease
Resource: https://www.ncbi.nlm.nih.gov/gene/about-generif

Genes (37):
ABCB11 AHI1 AKT1 ALG8 ANKS6 ATXN10 B9D1 CAMLG CCND1 CEP164 CEP290 DZIP1L EGFR GANAB HNF1B INVS KIF3B MTOR MUC1 NEK8 NFKB1 NPC1 NPHP3 PIK3CA PKD1
PKD2 PKHD1 PKHD1L1 RB1 SEC61B SLC9A1 TCTN2 TMEM67 TRPV4 UMOD VEGFA WDR19

Set: Autosomal recessive polycystic kidney disease
